Organism: Dictyostelium discoideum
Source: Gene Ontology annotations
Aspect: biological process
Evidence codes: IBA biological aspect of ancestor; IEA electronic annotation

Genes annotated directly (3):
- rpc11 (RNA polymerase III subunit): involved in, IBA
- rpc2 (RNA polymerase III, second largest subunit): involved in, IEA
- rpc34 (RNA polymerase III subunit): involved in, IEA

GO term: termination of RNA polymerase III transcription
A transcription termination process that completes the production of a primary RNA polymerase II transcript. RNA polymerase III has an intrinsic ability to terminate transcription upon incorporation of at least 4 contiguous U residues.
Identifier: GO:0006386
Synonyms: RNA polymerase III transcription termination; transcription termination from Pol III promoter; transcription termination from RNA polymerase III promoter
Parent terms: is a DNA-templated transcription termination; part of transcription by RNA polymerase III
